# HOMEZ (homeobox and leucine zipper encoding)

Organism: Homo sapiens
Source: TransmiR v3, ChIP-seq

Level 1: binding at a predicted promoter (27):
hsa-mir-107 hsa-mir-4667 hsa-mir-3148 hsa-mir-670 hsa-mir-6846 hsa-mir-1256 hsa-mir-10396a hsa-mir-12136 hsa-mir-3648-2 hsa-mir-7845 hsa-mir-7-3 hsa-mir-4659b hsa-mir-4796 hsa-mir-4678 hsa-mir-129-2 hsa-mir-5192 hsa-mir-3145 hsa-mir-568 hsa-mir-3921 hsa-mir-4793 hsa-mir-21 hsa-mir-582 hsa-mir-4503 hsa-mir-6724-4 hsa-mir-6859-2
hsa-mir-6724-2 hsa-mir-4437

Level 2: binding at a promoter supported by high-throughput data (27):
hsa-mir-1248, hsa-mir-1277, hsa-mir-186, hsa-mir-2277, hsa-mir-2355, hsa-mir-3115, hsa-mir-3140, hsa-mir-3144, hsa-mir-3157, hsa-mir-3164, hsa-mir-3610, hsa-mir-3654, hsa-mir-3662, hsa-mir-4438, hsa-mir-4453, hsa-mir-4485, hsa-mir-4511, hsa-mir-4644, hsa-mir-4706, hsa-mir-499a, hsa-mir-548l, hsa-mir-558, hsa-mir-588, hsa-mir-6125, hsa-mir-664a,
hsa-mir-761, hsa-mir-933
